GO term: monomeric IgA immunoglobulin complex
Species: Sus scrofa
Database: Gene Ontology annotations
Description: A protein complex composed of two identical immunoglobulin heavy chains of an IgA isotype and two identical immunoglobulin light chains, held together by disulfide bonds, and present in the extracellular space, in mucosal areas or other tissues, or circulating in the blood or lymph.
Identifier: GO:0071748
Synonyms: monomeric IgA antibody
Parent terms: is a IgA immunoglobulin complex, circulating
Aspect: cellular component
Evidence codes: IEA electronic annotation

Genes annotated directly (1):
- JCHAIN (joining chain of multimeric IgA and IgM): part of, IEA
